Set: calcium ion binding
Species: Homo sapiens
Database: Harmonizome dataset GO Molecular Function Annotations 2025
Description: Interacting selectively and non-covalently with calcium ions (Ca2+). (Gene Ontology, GO_0005509)
Link: http://amigo.geneontology.org/amigo/term/GO:0005509
Set type: molecular function
Association: gene-molecular function associations from curated gene annotations
Measurement: association by literature curation

Genes (325):
ASAH2, PITPNM2, CETN3, SLC25A12, FBLN1, S100A2, MMP1, EFHD1, NDUFAB1, VSNL1, TNFAIP6, DYSF, ENPP1, ITPR3, F9, SRR, RET, SPOCK3, SLC25A13, CALM3, DNASE1L2, TTYH2, PON1, VIL1, ACER3,
S100A6, DUOX2, CABP5, HRNR, TTR, MYL11, CALB1, TESC, DSPP, GUCA1C, NOTCH4, THBS1, ANXA8L1, CDH2, PPP3CB, PLSCR1, PLA2G4F, MELK, CHP2, CD320, SYT12, TRPM5, IDS, AOC3, CAMKK2,
EFCAB11, CEMIP2, ANXA13, PLA2G4A, LPL, CALR, PADI4, SCUBE1, PLA2G5, CLEC6A, CALM2, ATP2A2, SHH, CRACR2A, LRP2, GCA, S100Z, ATP2B4, S100B, CASR, MYOF, SDF4, ALOX15B, HRC, CAPN3,
SPOCK1, MMP12, SLC25A24, PITPNM3, GJB2, MYL7, CALML5, AMY2A, MASP1, CLEC4A, NCS1, AOC1, THBS4, CPNE1, MICU2, RASGRP2, LTBP4, ESYT1, NUCB1, CHORDC1, PPP3CA, RYR1, STIM2, AIF1, HSP90B1,
RASGRP1, RCN1, MAN1C1, ITPR2, PCDHB8, TGM2, CALML4, MYL2, ITGB1, MEX3B, OCM, CPNE6, ANXA1, AMY1A, PLA2G10, C2CD5, NOL3, S100A7A, C1D, RUNX1, PKD2L1, CALR3, DSG3, DSG1, COLEC11,
DMTF1, SNCB, OC90, CETN1, GSN, TRPM2, TGM3, SLIT2, RGN, SNCA, GALNT3, CETN2, CAPN1, SCIN, ITGA5, ESYT2, BNIP2, MMP13, PVALB, GRM7, SRI, OCM2, EML1, EFCAB9, GLCE,
ARSA, ITSN1, C1R, COMP, MYL5, CANX, DNASE1L3, CSRP1, SELENOP, S100A3, MAN1B1, ITPR1, SYT10, RCN3, DNER, ESYT3, ATP2A1, FBN1, CLXN, S100A7, ASPN, SLIT3, ADGRL3, S100A1, GUCA1ANB-GUCA1A,
NAALADL1, ALPL, HSPA5, REG4, PLSCR4, S100A9, CABP4, CIB3, STIM1, SLC8A1, PDCD6, ADAM8, PRSS2, FKBP9, KCNIP2, SPOCK2, IQGAP1, MICU3, CASQ2, CDK5R1, FER1L5, CIB1, RCAN2, S100A12, CALU,
RPH3A, PLA2G4E, CDHR5, ATP2C1, HPCAL1, OTOL1, TUBB4A, PLA2G2A, CDH24, HPCAL4, CASQ1, KCNIP4, S100P, NCALD, PCDHA4, KCNIP3, SCGN, CALML3, PITPNM1, DSG4, AIF1L, IHH, CCDC47, PNLIPRP2, TPT1,
RASGRP3, TNNI3, PCDHA7, PLA2G4B, PNLIPRP1, TPM4, CABS1, TPGS1, BRAF, RCAN1, FSCB, CIB2, S100A11, S100A10, PLA2G2E, BAIAP3, S100A4, PLA2G4C, MCTP2, CRNN, PLSCR2, S100A8, ZNF395, PLA2G2D, SYT5,
CLEC4E, CABCOCO1, S100A14, TTYH3, COPS2, TCHH, SMOC2, PADI1, RCVRN, S100G, ITIH1, NELL2, PRSS3, PLA2G2F, ASTN2, PCLO, LOXL2, THBS3, S100A5, TPD52, MYL10, AGRN, ANXA4, HPCA, MCTP1,
RAPGEF2, S100A13, EFHD2, MICU1, PCP4, DHH, CIB4, KCNIP1, ENPP3, SNTN, PLA2G1B, MYCBP2, AOAH, CABYR, BCL2L10, CALB2, PPP3R1, LETM1, OTOF, GUCA1B, PLA2G4D, SPARC, CLEC3B, CANT1, DSC3,
PLSCR3, NUCB2, ENPP2, APCS, DSG2, CALML6, ASPH, PCDHB6, ADGRV1, TOX4, ADAMTS13, TKT, PRKD2, SPARCL1, CALM1, NRXN1, HPGDS, ITLN1, SELL, AMY1B, AMY1C, PLA2G2C, SLC25A23, GPRIN1, TRPM4
